Organism: Homo sapiens
Source: miEAA, GO Annotations indirect mature

microRNAs (93):
hsa-miR-3911 hsa-miR-30a-5p hsa-miR-6769a-5p hsa-miR-302d-3p hsa-miR-6823-5p hsa-miR-619-5p hsa-miR-520a-3p hsa-miR-302c-3p hsa-miR-512-3p hsa-miR-30e-5p hsa-miR-128-3p hsa-miR-373-3p hsa-miR-3912-5p hsa-miR-6867-5p hsa-miR-302e hsa-miR-26b-5p hsa-miR-497-3p hsa-miR-216a-3p hsa-miR-1227-3p hsa-miR-150-5p hsa-miR-5582-5p hsa-miR-4731-5p hsa-miR-541-3p hsa-miR-219b-3p hsa-miR-302a-3p
hsa-miR-6778-3p hsa-miR-5089-5p hsa-miR-520c-3p hsa-miR-574-5p hsa-miR-372-3p hsa-miR-558 hsa-miR-519d-3p hsa-miR-30c-5p hsa-miR-642a-3p hsa-miR-30d-5p hsa-miR-34a-5p hsa-miR-6813-3p hsa-miR-106a-5p hsa-miR-6506-5p hsa-miR-6715a-3p hsa-miR-30b-5p hsa-miR-147a hsa-miR-6753-5p hsa-miR-520e-3p hsa-miR-4691-3p hsa-miR-526b-3p hsa-miR-1301-3p hsa-miR-6730-3p hsa-miR-186-3p hsa-miR-17-5p
hsa-miR-3194-5p hsa-miR-93-5p hsa-miR-296-3p hsa-miR-644a hsa-miR-302f hsa-miR-124-3p hsa-miR-520b-3p hsa-miR-4733-3p hsa-miR-4312 hsa-miR-5589-5p hsa-miR-7156-3p hsa-miR-3160-3p hsa-miR-670-3p hsa-miR-6499-3p hsa-miR-532-5p hsa-miR-642b-3p hsa-miR-20a-5p hsa-miR-3116 hsa-miR-4633-5p hsa-miR-6748-5p hsa-miR-3200-3p hsa-miR-4443 hsa-miR-302b-3p hsa-miR-3612 hsa-miR-654-5p
hsa-miR-520d-3p hsa-miR-6515-5p hsa-miR-6741-5p hsa-miR-4252 hsa-miR-4487 hsa-miR-3681-3p hsa-miR-6516-5p hsa-miR-20b-5p hsa-miR-5047 hsa-miR-212-5p hsa-miR-455-3p hsa-miR-650 hsa-miR-106b-5p hsa-miR-92a-2-5p hsa-miR-661 hsa-miR-320a-3p hsa-miR-6878-3p hsa-miR-6769b-5p

microRNA set: actin modification (GO:0030047)
